# PMC4974115 F1

Organism: Homo sapiens
Source: Enrichr library PFOCR Pathways 2023
Set type: genes read from a pathway figure of a published paper
Resource: https://pfocr.wikipathways.org/

Genes (25):
C5AR1, C5, C4B, C1S1, CR2, FLNB, C1S2, FH, C3, CD59B, CR1, CP, CD55B, C1S, CLU, PTX3, CD59, VTN, CD19, CD81, CD55, CD46, C4A, TCN1, BCR

Study: PMC4974115
